GO0006801 superoxide metabolic process
Rattus norvegicus, miEAA, miRWalk GO mature

microRNAs (4):
rno-miR-21-5p, rno-miR-25-3p, rno-miR-92b-3p, rno-miR-145-5p
